# significance

Organism: Homo sapiens
Source: Harmonizome dataset GeneRIF Biological Term Annotations
Set type: biological term
Association: gene-biological term associations from literature-supported statements describing functions of genes
Measurement: association by literature curation

Genes (738):
HP, HSPA5, AIP, DELE1, LRP5, CYP2C8, NFKB1, GPSM1, DPYD, BMP4, SOST, AGTR1, VPS4B, IGF2BP3, CLDN1, ST14, PSEN1, SERPINA1, MIR15A, NOS1, FAF1, JAK3, COL18A1, EPOR, GOLPH3,
ABL1, MIR133A1, PA2G4, EIF4EBP1, RHOB, SOD1, GRIN2A, MS4A1, STAT2, ANXA2, NOS3, PTP4A3, ERBB2, RYR2, CYP2C19, ARID1A, CLOCK, PPARG, BNIPL, MIR133B, P2RY12, ESR2, TEK, SLC22A12, MIRLET7A1,
VEGFA, MICA, HLA-B, LDHD, PCDH19, MLANA, CRYZ, CDH11, NGF, BIRC5, SYP, TGFB3, MMP3, RPS6, COMMD6, PIK3CB, SCN1A, ZAP70, GHRL, GSTT1, CCNE1, NHERF2, PTPN22, APOC1, SETX,
FOXA1, TBXA2R, NPRL2, LILRB2, P2RX7, AR, AMH, PAH, ELAC2, PRAME, ADRA2B, EHMT1, ZBTB7A, LDHC, NET1, FGFR2, UBE2C, CTSB, KCNMB2, ATXN3, MYOC, SULT1A1, SIM1, TNNI1, DISC1,
CASP8AP2, PAX6, MCHR1, ATP6V0E1, MMP11, CAMSAP2, DCPS, PRKD1, BIK, GCSAM, ACKR2, MTARC2, DIO3, KANK1, BMP2, PIM1, PLA2G6, AKAP10, MAGED4B, MUC16, ZFYVE9, PLAUR, COL1A1, RHOA, IL1A,
KRT19, HLA-DPB1, SLC6A4, IL11, MMP2, CDX2, CALB2, TERT, AURKC, RORA, PPARA, RASGRP1, PRKCQ, ESR1, IGF1, KCNH2, MET, VDR, MAPK9, EGFR, CXCR4, ALDH1A1, HMGB1, GHSR, F13A1,
PAPPA, AKT1, CCL3, MSTN, DAXX, BMAL1, BACE1, VWF, KLK3, E2F1, MYPN, FABP7, CHEK2, CRLF2, SGK3, MIR140, TYMS, PROM1, LIG1, FLT3, ELF3, MAD2L1, ARHGAP10, BDNF, A3GALT2,
DKK2, EGR1, LDLR, ABCA1, SYK, MMP9, KDR, MAF, PRKAR2B, ILK, CDH13, TYK2, ARSG, TGFB2, B4GALT2, TERC, JAK1, HK2, CD209, ICAM4, MB, SELENBP1, TAC3, IGF1R, ZC3H12A,
EPHB6, TWIST1, IGHV3-21, PLG, AURKA, HMG20A, BCR, FCER2, CCKBR, BRAF, ADH1C, MDM2, S100B, LCN2, MIR335, CCN2, MTAP, CEBPA, NNMT, PEBP1, HBEGF, ADH5, KMT2E, CYP17A1, BAX,
TNFSF4, APOA1, FSHB, CTSL, IFIH1, CD99, PDE7B, HLA-A, CLCN7, PIK3C2B, SOCS1, PTEN, PDGFA, CD79A, PDGFRB, TNFRSF1A, IRF8, IQSEC1, SPARC, IL10, PDCD4, KLRC1, SNAI1, IGHE, CDKN1A,
JUNB, MYC, SMAD4, IL1B, SMN1, CCL5, HDAC6, PDGFRA, C4B, ROS1, TOP2A, TNFSF13, ASPN, HSD17B1, CYP1A1, CASP14, RNASEL, XRCC1, IL1RN, CD38, MVK, SIX5, LEP, RAD50, CYP3A4,
EZH2, TP73, NPPB, CCNB2, CD5, CRIPTO, CRP, LAMA1, ERCC2, FFAR4, AUTS2, FN1, UGT1A1, PON2, ENO2, PRSS2, MIR133A2, GATA3, C3, CALCA, DNMBP, ACP1, TLX3, SDC1, PTK2,
NLGN1, IFNG, RAI1, ABCA4, ENG, CHI3L1, FBXW7, ELAVL1, SCN5A, APC, ESRP1, MAPT, TERF1, TRIM28, PIN1, PON1, ADM, KIT, PLD2, CYP11B2, TANK, NPR1, HSPD1, GC, HLA-DRB1,
PIK3CA, DKK3, SLC6A3, TLR9, SLC16A13, MIR126, SPINK5, HMGA2, TPH2, BRCA2, TGFB1, LIPE, TLR2, ERCC1, CD83, TIMP2, UNC79, C9orf72, FGB, FSHR, IKZF1, GOT1, IL4R, EDN1, MTARC1,
SFTPC, HMGA1, ICAM1, KRT7, CISD2, WDR1, CLDN2, INHBB, CD151, HIF1A, AGR2, SERBP1, F7, HK1, CXCL8, TNF, SSH1, ERBB3, ACE, HPSE, APOE, CTNNB1, COMMD1, GHRHR, ALB,
DIABLO, FZD3, NCOA3, ALCAM, CYP4V2, ADAMTS4, EYA1, NF1, SRI, STAT3, ANXA7, CFP, BCL2L13, HSPB8, MIR144, ANXA3, PDK1, CDKN1B, MUC1, IL33, RBFOX2, PPP2R2B, PER2, IL21, CR1,
ROR1, PSMA6, PPP2R5E, GDF5, AMPD1, MLH3, BUB1, PCNA, JAK2, CCND1, DCC, NUCLEOLIN, DAP3, BST1, IL2RA, LGALS3, CLDN18, RAD9A, IL33R, PTGS2, CA9, HLA-G, IL2, NR3C1, PVR,
RASSF1, MYO15A, CD14, FOXP1, SLC7A5, BMPR1A, KRAS, ITGB1, ITGA5, INHA, ADIPOQ, CDC73, SERPINB5, CNTNAP2, MIR195, BECN1, TNFRSF1B, NR4A2, TF, PLSCR1, CXCR6, CSNK2A1, MPG, ESD, CTDSPL,
MIR155, CYP1A2, CCN1, MAFA, SIX1, DDX6, CASP3, IGFBP2, WFDC2, MBL2, TNFSF13B, TRPC1, NOS1AP, CLCN1, CHRNA7, SGK1, MUC4, TNC, PSMD9, MIP, KISS1, PSMB9, CFTR, SF3B1, PLAU,
NKX2-1, XBP1, THBS1, C4A, APCS, TNFSF10, LEPR, CDH1, PTX3, CDKN2B, F11R, FABP5, MTHFR, RDH5, NRG1, MIR1-1, DRD4, F8, IRAK1, BCL2, GLO1, CHKA, HNF4A, OPRK1, APOH,
VDAC1, MMP7, IFNAR1, SLC2A9, CTSD, LAMC1, TH, PML, NCF2, NES, PRL, MUC5AC, RNF11, ORAI1, CCL2, C1QTNF7, MTOR, KCNE1, RAC1, DKK1, RAPGEF4, ACP5, XPO1, NUMB, PTPN1,
WWOX, PRNP, MAG, CYP24A1, MCL1, FAM162A, GRN, NME1, MAP4K4, PROP1, SPP1, ATG16L1, IGH, CSK, XPA, PLAT, SLC17A1, TNNC1, MMD, CFLAR, CTLA4, THOC1, MRE11, TOP3A, FGFR4,
SELP, KLRC2, PINK1, ABCB1, MLH1, GSTM1, SYN3, STOML2, HDAC1, MTHFD1, DRD2, CYP2C9, BRCA1, VPS28, ERBB4, GLI3, SMARCB1, MGMT, NCAM1, BLM, CYP2D6, EGLN3, IL6, MIR221, HOXD9,
KIF16B, DYNLT1, MIR23A, RAD51, ATXN2, POLG, PAWR, NOTCH1, CEBPB, MC4R, IL17A, GSTP1, FCGR2A, CDH2, CCR5, PSG2, ZBTB4, PTPN11, SMAD2, OGT, FHIT, CENPI, TGFBR2, VEGFC, ANXA10,
EI24, RAD51D, NRP1, RBL2, STYK1, PSIP1, ACADM, FGL2, TERF2, RB1, COMT, WT1, CD19, MYD88, CDKN2A, OPA1, TNS4, SPN, PGM1, LGR5, PELP1, CASP5, TACC1, AURKB, DACH1,
IRF6, PRLR, VPS4A, FOXA2, ZEB1, ULBP2, OXTR, ABCG2, ULK4, PAX5, KLK2, EIF4A1, LTBP2, PDX1, HMOX1, PTGS1, SLC2A1, GHR, FOXP3, AQP4, MIR203A, PTPRE, TGM2, RELA, GDA,
CYP19A1, HBA1, TSPAN2, CYP1B1, H2AX, BIRC7, IL17RA, EDAR, GNB3, SMAD7, PRSS1, GRM7, GRIK3, CTNNBIP1, ID4, TET1, VCP, CDC42, KRT20, PDIA2, RYR1, HLA-C, CYBA, RHD, PPP2CA,
MAP3K12, TACR1, MTRR, RACK1, ATM, NOTCH3, GGPS1, IL4, EDA, APP, CD27, KLRK1, MECOM, GDE1, API5, HMMR, MTDH, BROX, C4BPA, TLR4, SERPINE1, CXCL12, PLCB1, VCAM1, MSMB,
MARK1, PDHA1, TP53, IGFBP3, NDUFV2, MIR206, FGF2, GSTA2, GNAS, CRY1, DCTN1, NFE2L2, MPZ, ACHE, LDHB, GSTA1, IDH1, IDO1, CD44, SRC, MPL, HNF1A, ADD1, OSMR, TBXT,
PGR, CLDN7, CCKAR, YBX1, MKI67, GJB2, RHCE, IL18, HFE, APEX1, TYMP, ATP6V1E1, TARDBP
